Hydrometra (MP:0009709)
Mus musculus, Enrichr library KOMP2 Mouse Phenotypes 2022

Set type: genes associated with a phenotype
Resource: https://www.mousephenotype.org/

Genes (127):
- Dnase1 (deoxyribonuclease I)
- Il20rb (interleukin 20 receptor beta)
- Slc51b (solute carrier family 51, beta subunit)
- Taf8 (TATA-box binding protein associated factor 8)
- Aadac (arylacetamide deacetylase)
- Efna5 (ephrin A5)
- Cxcl12 (C-X-C motif chemokine ligand 12)
- Ufsp2 (UFM1-specific peptidase 2)
- Cst6 (cystatin E/M)
- Med1 (mediator complex subunit 1)
- Pla2g4b (phospholipase A2, group IVB (cytosolic))
- Apom (apolipoprotein M)
- Enam (enamelin)
- Ace2 (angiotensin converting enzyme 2)
- Dnah6 (dynein, axonemal, heavy chain 6)
- Zbtb48 (zinc finger and BTB domain containing 48)
- Foxn1 (forkhead box N1)
- Spata46 (spermatogenesis associated 46)
- Lpin2 (lipin 2)
- Flt3 (FMS-like tyrosine kinase 3)
- Kbtbd11 (kelch repeat and BTB (POZ) domain containing 11)
- Lamtor1 (late endosomal/lysosomal adaptor, MAPK and MTOR activator 1)
- Wdr11 (WD repeat domain 11)
- Mtpap (mitochondrial poly(A) polymerase)
- Wnt11 (WNT family member 11)
- Vwa2 (von Willebrand factor A domain containing 2)
- Plcb4 (phospholipase C, beta 4)
- Panx2 (pannexin 2)
- Fcrla (Fc receptor-like A)
- Crisp2 (cysteine-rich secretory protein 2)
- Igflr1 (IGF-like family receptor 1)
- Ptpn14 (protein tyrosine phosphatase, non-receptor type 14)
- Rbm22 (RNA binding motif protein 22)
- Slit2 (slit guidance ligand 2)
- Mctp1 (multiple C2 domains, transmembrane 1)
- Gpld1 (glycosylphosphatidylinositol specific phospholipase D1)
- Aimp1 (aminoacyl tRNA synthetase complex-interacting multifunctional protein 1)
- Nfam1 (Nfat activating molecule with ITAM motif 1)
- Ror1 (receptor tyrosine kinase-like orphan receptor 1)
- Angptl3 (angiopoietin-like 3)
- Islr (immunoglobulin superfamily containing leucine-rich repeat)
- Nphp1 (nephronophthisis 1 (juvenile) homolog (human))
- Rp9 (retinitis pigmentosa 9 (human))
- Ankfy1 (ankyrin repeat and FYVE domain containing 1)
- Gjb4 (gap junction protein, beta 4)
- Bambi (BMP and activin membrane-bound inhibitor)
- Pygo2 (pygopus 2)
- Krt72 (keratin 72)
- Nnmt (nicotinamide N-methyltransferase)
- Dnase1l2 (deoxyribonuclease 1-like 2)
- Nacc1 (nucleus accumbens associated 1, BEN and BTB (POZ) domain containing)
- Reln (reelin)
- Prss35 (serine protease 35)
- Rab32 (RAB32, member RAS oncogene family)
- Mfng (MFNG O-fucosylpeptide 3-beta-N-acetylglucosaminyltransferase)
- Kif13a (kinesin family member 13A)
- Pde11a (phosphodiesterase 11A)
- Alox15 (arachidonate 15-lipoxygenase)
- Kcnh8 (potassium voltage-gated channel, subfamily H (eag-related), member 8)
- Drc2 (dynein regulatory complex subunit 2)
- Disp3 (dispatched RND transporter family member 3)
- Cep83 (centrosomal protein 83)
- B2m (beta-2 microglobulin)
- Tmub2 (transmembrane and ubiquitin-like domain containing 2)
- Trappc2 (trafficking protein particle complex 2)
- Naa38 (N(alpha)-acetyltransferase 38, NatC auxiliary subunit)
- Otol1 (otolin 1)
- Prss57 (serine protease 57)
- Fjx1 (four jointed box 1)
- Camkv (CaM kinase-like vesicle-associated)
- Podxl2 (podocalyxin-like 2)
- Clca1 (chloride channel accessory 1)
- Dnm2 (dynamin 2)
- Antkmt (adenine nucleotide translocase lysine methyltransferase)
- Rfx6 (regulatory factor X, 6)
- Chst2 (carbohydrate sulfotransferase 2)
- Clps (colipase, pancreatic)
- Lingo2 (leucine rich repeat and Ig domain containing 2)
- Gpx4 (glutathione peroxidase 4)
- Phtf1 (putative homeodomain transcription factor 1)
- Lypd6 (LY6/PLAUR domain containing 6)
- Prss21 (serine protease 21)
- Ccl28 (C-C motif chemokine ligand 28)
- Col17a1 (collagen, type XVII, alpha 1)
- Kcnn4 (potassium intermediate/small conductance calcium-activated channel, subfamily N, member 4)
- Erf (Ets2 repressor factor)
- Bpifb1 (BPI fold containing family B, member 1)
- Sparcl1 (SPARC-like 1)
- Setd3 (SET domain containing 3)
- Emx1 (empty spiracles homeobox 1)
- Btbd7 (BTB domain containing 7)
- Gp1bb (glycoprotein Ib, beta polypeptide)
- Cd22 (CD22 antigen)
- Tmem160 (transmembrane protein 160)
- Csf3r (colony stimulating factor 3 receptor)
- Dipk2b (divergent protein kinase domain 2B)
- Fam185a (family with sequence similarity 185, member A)
- Krtap8-1 (keratin associated protein 8-1)
- Clasp1 (CLIP associating protein 1)
- Nsmce1 (NSE1 homolog, SMC5-SMC6 complex component)
- Card11 (caspase recruitment domain family, member 11)
- Emc6 (ER membrane protein complex subunit 6)
- Fzd5 (frizzled class receptor 5)
- Tulp4 (TUB like protein 4)
- Ap2s1 (adaptor-related protein complex 2, sigma 1 subunit)
- Cabcoco1 (ciliary associated calcium binding coiled-coil 1)
- Tiparp (TCDD-inducible poly(ADP-ribose) polymerase)
- Sybu (syntabulin (syntaxin-interacting))
- Cops7a (COP9 signalosome subunit 7A)
- Rras2 (RAS oncogene related 2)
- Ncoa5 (nuclear receptor coactivator 5)
- Zc2hc1c (zinc finger, C2HC-type containing 1C)
- Evc2 (EvC ciliary complex subunit 2)
- Adgb (androglobin)
- Rab39b (RAB39B, member RAS oncogene family)
- Phf19 (PHD finger protein 19)
- Calb1 (calbindin 1)
- Gkn1 (gastrokine 1)
- Pdik1l (PDLIM1 interacting kinase 1 like)
- Slc2a5 (solute carrier family 2 (facilitated glucose transporter), member 5)
- Chuk (conserved helix-loop-helix ubiquitous kinase)
- Ngdn (neuroguidin, EIF4E binding protein)
- Parg (poly (ADP-ribose) glycohydrolase)
- Mvk (mevalonate kinase)
- Ptprs (protein tyrosine phosphatase receptor type S)
- Tdo2 (tryptophan 2,3-dioxygenase)
- Abhd11 (abhydrolase domain containing 11)
